Compound: PD228487
Species: Homo sapiens
Database: Probes & Drugs

Targets (10):
- ALDH1A1 (aldehyde dehydrogenase 1 family member A1): biochemical pActivity 4.45
- CYP1A2 (cytochrome P450 family 1 subfamily A member 2): biochemical pActivity 4.8
- CYP2C19 (cytochrome P450 family 2 subfamily C member 19): biochemical pActivity 6.35
- CYP2C9 (cytochrome P450 family 2 subfamily C member 9): biochemical pActivity 6.5
- CYP2D6 (cytochrome P450 family 2 subfamily D member 6 (gene/pseudogene)): biochemical pActivity 4.7
- CYP3A4 (cytochrome P450 family 3 subfamily A member 4): biochemical pActivity 5.7
- FTL (ferritin light chain): biochemical pActivity 4.45
- HIF1A (hypoxia inducible factor 1 subunit alpha): biochemical pActivity 6.0
- KDM4E (lysine demethylase 4E): biochemical pActivity 4.5
- MAPT (microtubule associated protein tau): biochemical pActivity 4.93
